# PMC8346236-NIHMS1724355-supplement-6.xlsx-mAEC Down genes-Tead peaks-Unnamed 6

Organism: Homo sapiens
Source: Enrichr library Rummagene signatures
Set type: gene sets mined from supplementary tables of open-access papers
Resource: https://rummagene.com/

Labelled down (12):
- SCEL (sciellin)
- CAV1 (caveolin 1)
- NRP1 (neuropilin 1)
- PAPSS2 (3'-phosphoadenosine 5'-phosphosulfate synthase 2)
- SYT8 (synaptotagmin 8)
- ARHGEF10 (Rho guanine nucleotide exchange factor 10)
- AJUBA (ajuba LIM protein)
- FGD3 (FYVE, RhoGEF and PH domain containing 3)
- PSRC1 (proline and serine rich coiled-coil 1)
- MPDZ (multiple PDZ domain crumbs cell polarity complex component)
- SPECC1 (sperm antigen with calponin homology and coiled-coil domains 1)
- SYDE1 (synapse defective Rho GTPase activating protein 1)

Study: PMC8346236
